Organism: Homo sapiens
Source: Enrichr library Jensen COMPARTMENTS
Set type: proteins located in a subcellular compartment
Resource: http://compartments.jensenlab.org/

Genes (242):
LSM1, MSMB, GTPBP6, CXCL14, TNFRSF14, TPD52, CXCL3, CRADD, STAT3, RXFP1, MED12L, FAS, EXOSC9, CD4, SNAPC3, DNMT3A, FADD, TNFSF8, TNFRSF10C, TMEFF2, KLK2, ADRA1A, TPSG1, FOXA1, HIF1A,
UTP20, KDM3A, CCNB1, SLC23A1, DDX3Y, MICB, LRAT, IL17RC, SYP, IRX6, RALY, ASMTL, RFC2, MIR375, SEC63, BPY2, TENT4B, CDKN2D, IL15, IRX3, COL18A1, EIF1AY, FOXO3, HSA-MIR-382-5P, SSU72,
CCND2, TERF1, CD8A, VCY, BCL2L1, PTEN, SRD5A1, POLR3GL, ARSI, ITGAX, TNFRSF10A, IGFBP3, ZMYM5, IGF1R, ABCA2, NKX3-1, SNORD56, FOXP3, DIS3, TNFRSF10B, RAB22A, KDR, PABPN1, NRDC, CD40,
DNMT1, FGF13, GPR68, ZCCHC7, IGF1, BCO2, SIAH2, DHRSX, CD86, EDAR, GPRC6A, SPARC, CDH1, TNFSF10, CCND1, FOLH1, PSCA, IL2, MTREX, SKA3, HELT, BPY2B, HES6, XRN2, BUD13,
TNFRSF21, GPR4, SPATA19, USP9Y, EXOSC1, GPX3, SLC30A7, FOXA2, MAP3K2, RNASEH2A, S100A4, MAGEA8, CTLA4, TBPL2, MED31, TIE1, SPP1, PRY2, GHRHR, HSA-MIR-139-5P, TENT4A, ZCCHC8, SNORA73B, TGS1, FCGBP,
PRYP3, FASLG, FGF2, NCOA3, TRMT61A, POLR3K, NQO1, CDY1B, CDY2B, TRAIP, VEGFA, HSA-MIR-23B-5P, IL6, POLL, CTNNB1, ATF5, FCGR1A, TENT2, ANGPT1, JAG1, SNRPA1, MMP9, BPY2C, ARG1, AGO4,
CFLAR, SKP2, TRMT6, CXCR4, TNFRSF1A, ZNF512, SKIC2, IL3RA, TP53, CDY1, MECP2, TNFRSF9, TRMT112, AKAP17A, CD82, ITGAM, CLU, CD80, DPT, RLN1, RRS1, TOP1, TMSB4Y, ALDH1A3, METTL1,
ADGRG1, RFC4, EXOSC6, FLT3, LOX, CORIN, AR, FOXF1, NSUN2, PRY, POLK, POLI, C1D, RFC5, LY6E, CSF2, LCOR, RFC3, CASP3, DNMT3B, FLT1, DHH, GPSM2, ZNF322, TRADD,
MIR298, HEATR6, STEAP1, TGFB1, OASL, AKT1, PRYP4, IL9R, TNFSF12, LPCAT2, TNF, CDY2A, CXCL2, RBMY1A1, EGR1, HEY1, EGR4, UTY, IL24, GBP1, IL11, UBE2M, HYOU1, MBD2, FGFR1,
PKM, RBM7, TNFSF15, ZCCHC9, GSTK1, FLT3LG, NR2F6, EXOSC10, TNFRSF25, LSG1, TIPARP, HEATR1, WDR4, RPS4Y1, KLK3, NRXN2, GABPA

Gene list: TRAMP complex
